# PMC4557935-pone.0137461.s002.xlsx-Targets Of Down-Regulated miRNA-Unnamed 8

Organism: Homo sapiens
Source: Enrichr library Rummagene signatures
Set type: gene sets mined from supplementary tables of open-access papers
Resource: https://rummagene.com/

Labelled down (20):
- ARHGEF2 (Rho/Rac guanine nucleotide exchange factor 2)
- BNIP3L (BCL2 interacting protein 3 like)
- BTG1 (BTG anti-proliferation factor 1)
- CTSH (cathepsin H)
- DEK (DEK proto-oncogene)
- DERL1 (derlin 1)
- EFHD2 (EF-hand domain family member D2)
- ELF2 (E74 like ETS transcription factor 2)
- GNAI2 (G protein subunit alpha i2)
- H3-3A (H3.3 histone A)
- H3-5 (H3.5 histone)
- LYPLA1 (lysophospholipase 1)
- MAPK6 (mitogen-activated protein kinase 6)
- PTP4A1 (protein tyrosine phosphatase 4A1)
- PTPN2 (protein tyrosine phosphatase non-receptor type 2)
- RCAN2 (regulator of calcineurin 2)
- SH2B3 (SH2B adaptor protein 3)
- SLC20A1 (solute carrier family 20 member 1)
- USP10 (ubiquitin specific peptidase 10)
- ZMYND11 (zinc finger MYND-type containing 11)

Study: PMC4557935
